decreased excitatory postsynaptic current amplitude
Mus musculus, Mouse Genome Informatics, Mammalian Phenotype annotations of single-gene genotypes

reduction in the size (height or maximum displacement) of the evoked excitatory postsynaptic current wave

Identifier: MP:0011270
Synonyms: decreased excitatory post-synaptic current amplitude; reduced excitatory post-synaptic current amplitude; reduced excitatory postsynaptic current amplitude
Parent terms: is a abnormal excitatory postsynaptic current amplitude

Genes whose perturbation gives this phenotype (29):
- Cacna1a (calcium channel, voltage-dependent, P/Q type, alpha 1A subunit): Cacna1a<tg>/Cacna1a<tg> PMID:12040045; Cacna1a<tm1Lory>/Cacna1a<+> PMID:28688851
- Cacng2 (calcium channel, voltage-dependent, gamma subunit 2): Cacng2<tm1.1Mwa>/Cacng2<tm1.1Mwa> PMID:20529126
- Cadps (Ca2+-dependent secretion activator): Cadps<tm1Bros>/Cadps<tm1Bros> PMID:18022372
- Camk4 (calcium/calmodulin-dependent protein kinase IV): Camk4<tm1Arm>/Camk4<tm1Arm> PMID:11069976
- Cbln1 (cerebellin 1 precursor protein): Cbln1<tm1Jim>/Cbln1<tm1Jim> PMID:16234806
- Cbln1os (cerebellin 1 precursor protein opposite strand): Cbln1os<em1Xis>/Cbln1os<em1Xis> PMID:33762741
- Clta (clathrin light chain A): Clta<tm1.2Fmb>/Clta<tm1.2Fmb> PMID:32907943
- Cplx1 (complexin 1): Cplx1<tm2Bros>/Cplx1<tm2Bros> PMID:19553439
- Dlg3 (discs large MAGUK scaffold protein 3): Dlg3<tm1Grnt>/Y PMID:27466188
- Dner (delta/notch-like EGF repeat containing): Dner<tm1Hta>/Dner<tm1Hta> PMID:16298139
- Gprasp2 (G protein-coupled receptor associated sorting protein 2): Gprasp2<tm1.1Jpe>/Y PMID:30926797
- Igsf11 (immunoglobulin superfamily, member 11): Igsf11<tm1a(KOMP)Wtsi>/Igsf11<tm1a(KOMP)Wtsi> PMID:26595655; Igsf11<tm1d(KOMP)Wtsi>/Igsf11<tm1d(KOMP)Wtsi> PMID:26595655
- Ip6k1 (inositol hexaphosphate kinase 1): Ip6k1<em1Seyk>/Ip6k1<em1Seyk> PMID:32252022
- Lhx5as1 (LIM homeobox 5, antisense 1): Lhx5as1<em1Jzx>/Lhx5as1<em1Jzx> PMID:35196493
- Lrrc4b (leucine rich repeat containing 4B): Lrrc4b<tm1Lex>/Lrrc4b<tm1Lex> PMID:31166939
- Lrrtm3 (leucine rich repeat transmembrane neuronal 3): Lrrtm3<tm1Msa>/Lrrtm3<tm1Msa> PMID:26776509
- Mecp2 (methyl CpG binding protein 2): Mecp2<tm1.1Bird>/Y PMID:17920015
- Nedd4 (neural precursor cell expressed, developmentally down-regulated 4): Nedd4<tm2Bros>/Nedd4<tm2Bros> PMID:20159449
- Pacsin1 (protein kinase C and casein kinase substrate in neurons 1): Pacsin1<tm1.1Bqu>/Pacsin1<tm1.1Bqu> PMID:21926968
- Prrt2 (proline-rich transmembrane protein 2): Prrt2<tm1d(KOMP)Wtsi>/Prrt2<tm1d(KOMP)Wtsi> PMID:32891704; Prrt2<tm1d(KOMP)Wtsi>/Prrt2<+> PMID:32891704
- Rimbp2 (RIMS binding protein 2): Rimbp2<tm1.2Geno>/Rimbp2<tm1.2Geno> PMID:27671655
- Rps23rg1 (ribosomal protein S23, retrogene 1): Rps23rg1<em1Ywuz>/Rps23rg1<em1Ywuz> PMID:30292394
- Shank3 (SH3 and multiple ankyrin repeat domains 3): Shank3<tm5.1Gfng>/Shank3<tm5.1Gfng> PMID:26886798; Shank3<tm3.1Gfng>/Shank3<tm3.1Gfng> PMID:26687841; Shank3<tm4.1Gfng>/Shank3<tm4.1Gfng> PMID:26687841
- Snap91 (synaptosomal-associated protein 91): Snap91<tm1.1Tmar>/Snap91<tm1.1Tmar> PMID:26412491
- Syt1 (synaptotagmin I): Syt1<tm1Sud>/Syt1<tm1Sud> PMID:21040848; Syt1<tm3Sud>/Syt1<tm3Sud> PMID:11242035
- Thrb (thyroid hormone receptor beta): Thrb<tm1Ehs>/Thrb<tm1Ehs> PMID:24932806
- Tmem108 (transmembrane protein 108): Tmem108<tm1Lex>/Tmem108<tm1Lex> PMID:28096412
- Trpc4 (transient receptor potential cation channel, subfamily C, member 4): Trpc4<tm1.1Clph>/Trpc4<tm1.1Clph> PMID:24599464
- Zdhhc7 (zinc finger, DHHC domain containing 7): Zdhhc7<tm1.1Wqz>/Zdhhc7<tm1.1Wqz> PMID:31183559
